# GOBP_RESPONSE_TO_CORTICOTROPIN_RELEASING_HORMONE

Organism: Mus musculus
Source: MSigDB 2026.2.Mm, GO biological process

response to corticotropin-releasing hormone

Members (6):
- Cartpt (CART prepropeptide)
- Crhr1 (corticotropin releasing hormone receptor 1)
- Crhr2 (corticotropin releasing hormone receptor 2)
- Nr4a1 (nuclear receptor subfamily 4, group A, member 1)
- Nr4a2 (nuclear receptor subfamily 4, group A, member 2)
- Nr4a3 (nuclear receptor subfamily 4, group A, member 3)

Exact source: GO:0043435
